# tRNA-queuosine(34) beta-mannosyltransferase activity

Organism: Macaca mulatta
Source: Gene Ontology annotations
Aspect: molecular function
Evidence codes: IBA biological aspect of ancestor; IEA electronic annotation

Catalysis of the reaction: GDP-alpha-D-mannose + queuosine34 in tRNA(Asp) = GDP + H+ + O-4''-alpha-D-mannosylqueuosine34 in tRNA(Asp).

Genes annotated directly (1):
- QTMAN (queuosine-tRNA mannosyltransferase): enables, IBA; IEA

Identifier: GO:0016438
Parent terms: is a mannosyltransferase activity; is a catalytic activity, acting on a tRNA
